Set: Disassembly Of Destruction Complex And Recruitment Of AXIN To Membrane R-HSA-4641262
Species: Homo sapiens
Database: Enrichr library Reactome 2022
Set type: genes taking part in a curated pathway
Resource: https://reactome.org/download-data

Genes (29):
AMER1, AXIN1, CAV1, CSNK1A1, CSNK1G2, CTNNB1, DVL2, DVL3, FRAT1, FRAT2, FZD1, FZD2, GSK3B, LRP5, LRP6, PPP2CA, PPP2CB, PPP2R1A, PPP2R1B, PPP2R5A, PPP2R5B, PPP2R5C, PPP2R5D, PPP2R5E, PROC,
WNT1, WNT3A, WNT8A, WNT8B
